# Congenital Spondylolisthesis

Organism: Homo sapiens
Source: Harmonizome dataset DisGeNET Gene-Disease Associations
Set type: disease
Association: gene-disease associations curated from genetic association studies
Measurement: genetic association by data aggregation from genome-wide association and other genetic association studies

Genes (13):
- TRPC3 (transient receptor potential cation channel subfamily C member 3)
- FTH1 (ferritin heavy chain 1)
- PLA2G15 (phospholipase A2 group XV)
- ACSS2 (acyl-CoA synthetase short chain family member 2)
- ROM1 (retinal outer segment membrane protein 1)
- DCT (dopachrome tautomerase)
- LIF (LIF interleukin 6 family cytokine)
- BMP2 (bone morphogenetic protein 2)
- SMS (spermine synthase)
- ACCS (1-aminocyclopropane-1-carboxylate synthase homolog (inactive))
- GDF5 (growth differentiation factor 5)
- AMH (anti-Mullerian hormone)
- RANBP2 (RAN binding protein 2)

Link: https://www.disgenet.org/browser/0/1/0/C0038017
